Gene list: diaphanous
Species: Homo sapiens
Database: Harmonizome dataset GeneRIF Biological Term Annotations
Set type: biological term
Association: gene-biological term associations from literature-supported statements describing functions of genes
Measurement: association by literature curation

Genes (7):
INF2, VASP, RHOA, DIAPH3, FHOD1, DIAPH2, CDC42
